Organism: Caenorhabditis elegans
Source: Gene Ontology annotations
Aspect: biological process
Evidence codes: IDA direct assay; IEA electronic annotation

Genes annotated directly (1):
- wnk-1 (Serine/threonine-protein kinase WNK): involved in, IDA PMID:36318922; IEA

Further genes annotated to more specific terms (150):
- aipl-1 (Anaphase-promoting complex subunit 4-like WD40 domain-containing protein)
- air-1 (Aurora kinase)
- air-2 (Aurora/IPL1-related protein kinase 2)
- atx-2 (Ataxin-2 homolog;Sm domain-containing protein)
- bir-1 (Chromosomal passenger complex protein bir-1)
- bmk-1 (Kinesin-like protein)
- bub-1 (Mitotic checkpoint serine/threonine-protein kinase bub-1)
- C43E11.9 (60S ribosome subunit biogenesis protein NIP7 homolog)
- C50F4.12 (Transcription termination factor 3, mitochondrial)
- car-1 (Protein LSM14 homolog car-1)
- cdc-14 (Tyrosine-protein phosphatase cdc-14)
- cdgs-1 (Phosphatidate cytidylyltransferase)
- cgh-1 (ATP-dependent RNA helicase cgh-1)
- cls-1 (Protein CLASP-1)
- cls-2 (Protein CLASP-2;TOG domain-containing protein)
- cls-3 (Protein CLASP-3)
- cpar-1 (Histone H3-like centromeric protein cpar-1)
- csc-1 (Chromosome segregation and cytokinesis defective protein 1)
- csr-1 (Piwi domain-containing protein)
- cul-3 (Cullin family profile domain-containing protein;Cullin neddylation domain-containing protein;Cullin-3)
- cyk-4 (Rac GTPase-activating protein 1)
- drh-3 (Helicase ATP-binding domain-containing protein)
- dyb-1 (Dystrobrevin-1)
- dyc-1 (Dystrophin-like protein 1)
- dys-1 (Dystrophin;Dystrophin-1)
- ebp-1 (microtubule End Binding Protein)
- ebp-2 (Calponin homology domain-containing protein)
- ebp-3 (EB1 C-terminal domain-containing protein)
- edc-3 (DFDF domain-containing protein)
- ego-1 (RNA-directed RNA polymerase)
- eif-6 (Eukaryotic translation initiation factor 6)
- ekl-1 (Tudor domain-containing protein)
- elli-1 (Enlarged germline granules protein 1)
- eral-1 (GTPase Era, mitochondrial)
- F10E7.5 (Ribosome assembly factor mrt4)
- F20D6.9 (Histone H2A/H2B/H3 domain-containing protein)
- F35H10.5 (Centromere protein X)
- F45G2.9 (rRNA methyltransferase 2, mitochondrial)
- F53E2.2 (Actin-depolymerizing factor 1)
- F55F10.1 (Midasin;VWFA domain-containing protein)
- F55F8.3 (Periodic tryptophan protein 2 homolog)
- F57B10.8 (Activator of basal transcription 1)
- fitm-2 (Acyl-coenzyme A diphosphatase FITM2)
- fli-1 (Protein flightless-1 homolog)
- gcn-2 (Eukaryotic translation initiation factor 2-alpha kinase gcn-2)
- gip-1 (Gamma tubulin complex component protein N-terminal domain-containing protein;Gamma-tubulin complex component)
- gtbp-1 (Ras GTPase-activating protein-binding protein gtbp-1)
- hcp-1 (HoloCentric chromosome binding Protein)
- hcp-2 (HoloCentric chromosome binding Protein)
- hcp-3 (Histone H3-like centromeric protein hcp-3)
- hcp-4 (HoloCentric chromosome binding Protein)
- his-69 (Putative histone H3.3-like type 3)
- his-70 (Histone H3.3-like type 1)
- his-71 (Histone H3.3 type 1)
- his-72 (Histone H3.3 type 2)
- his-74 (Histone H3.3-like type 2)
- igdb-1 (Ig-like and fibronectin type-III domain-containing protein 1)
- igdb-2 (Ig-like and fibronectin type-III domain-containing protein 2)
- K10C3.5 (Elongation factor-like 1;Tr-type G domain-containing protein)
- K12H4.3 (Ribosome biogenesis protein BRX1 homolog)
- kbp-1 (KNL (kinetochore null) Binding Protein)
- kbp-2 (Mediator of RNA polymerase II transcription subunit 21)
- klp-15 (Kinesin motor domain-containing protein)
- klp-18 (Kinesin motor domain-containing protein)
- klp-19 (Kinesin-like protein klp-19)
- klp-7 (Kinesin-like protein)
- knl-1 (Outer kinetochore KNL1 complex subunit knl-1)
- knl-3 (Kinetochore NuLl)
- let-92 (Serine/threonine-protein phosphatase 2A catalytic subunit)
- lis-1 (Lissencephaly-1 homolog)
- lsm-4 (putative U6 snRNA-associated Sm-like protein LSm4)
- mals-1 (Mitochondrial Assembly of ribosomal Large Subunit)
- maph-9 (Protein maph-9)
- meg-3 (uncharacterized protein)
- meg-4 (J domain-containing protein)
- mei-1 (Meiotic spindle formation protein mei-1)
- mel-26 (Protein maternal effect lethal 26;Protein roadkill)
- mis-12 (uncharacterized protein)
- mtg-1 (CP-type G domain-containing protein;Mitochondrial GTPase 1)
- mup-2 (Troponin T)
- myo-1 (Myosin-1)
- myo-2 (Myosin-2)
- myo-3 (Myosin-3)
- myo-5 (MYOsin heavy chain structural genes)
- myo-6 (Myosin motor domain-containing protein;Myosin_tail_1 domain-containing protein)
- nasp-1 (Protein NASP homolog 1)
- nasp-2 (Tetratricopeptide SHNi-TPR domain-containing protein)
- ndc-80 (Kinetochore protein ndc-80)
- nmy-3 (Myosin motor domain-containing protein)
- noa-1 (G domain-containing protein)
- nol-53 (Ribosome biogenesis protein NOP53)
- npp-5 (Nuclear pore complex protein 5)
- nsun-2 (Doublecortin domain-containing protein;SAM-dependent MTase RsmB/NOP-type domain-containing protein;tRNA (cytosine(34)-C(5))-methyltransferase)
- paa-1 (putative serine/threonine-protein phosphatase PP2A regulatory subunit)
- pat-10 (EF-hand domain-containing protein)
- pat-4 (Integrin-linked protein kinase homolog pat-4)
- patr-1 (Protein PAT1 homolog 1)
- pfn-2 (Profilin-2)
- pfn-3 (Profilin-3)
- pptr-1 (Serine/threonine-protein phosphatase 2A regulatory subunit pptr-1)
- pptr-2 (Serine/threonine protein phosphatase 2A regulatory subunit)
- psd-1 (Phosphatidylserine decarboxylase beta chain)
- R08D7.5 (putative calcium-binding protein R08D7.5)
- rho-1 (Ras-like GTP-binding protein rhoA)
- rod-1 (Kinetochore-associated protein rod-1)
- rpl-5 (Large ribosomal subunit protein uL18)
- rps-14 (Small ribosomal subunit protein uS11)
- rps-28 (Small ribosomal subunit protein eS28)
- rpsa-1 (Small ribosomal subunit protein uS2)
- rrsr-1 (Ribosome biogenesis regulatory protein homolog)
- rsa-1 (Serine/threonine-protein phosphatase 2A regulatory subunit rsa-1)
- sas-4 (Spindle assembly abnormal protein 4)
- sas-5 (Spindle assembly abnormal protein 5)
- sas-6 (Spindle assembly abnormal protein 6)
- sbds-1 (Ribosome maturation protein SBDS)
- sgn-1 (Sarcoglycan complex subunit protein)
- sir-2.4 (NAD-dependent protein deacetylase sir-2.4)
- slo-1 (BK channel;Calcium-activated potassium channel slo-1)
- sorb-1 (SH3 domain-containing protein;Sorbin and SH3 domain-containing protein 1 homolog)
- spd-1 (Protein regulator of cytokinesis 1)
- spd-2 (Spindle-defective protein 2)
- stn-1 (Syntrophin-1)
- sur-6 (Serine/threonine-protein phosphatase 2A regulatory subunit sur-6)
- tiar-1 (Cytotoxic granule-associated RNA binding protein tiar-1;RRM domain-containing protein)
- tiar-2 (RRM domain-containing protein)
- tmd-2 (Tropomodulin)
- tnt-2 (Troponin T)
- tnt-3 (TropoNin T;Troponin T)
- tnt-4 (Troponin T, skeletal muscle)
- tpxl-1 (TPX2 domain-containing protein)
- unc-15 (Paramyosin)
- unc-22 (Twitchin;non-specific serine/threonine protein kinase)
- unc-27 (Troponin I 2)
- unc-45 (UNC-45/Cro1/She4 central domain-containing protein)
- unc-52 (Basement membrane proteoglycan;Basement membrane-specific heparan sulfate proteoglycan core protein;Ig-like domain-containing protein)
- unc-54 (Myosin-4)
- unc-78 (Actin-interacting protein 1)
- unc-82 (Protein kinase domain-containing protein)
- unc-89 (Muscle M-line assembly protein unc-89)
- unc-94 (Tropomodulin)
- unc-96 (CRE-UNC-96 protein)
- unc-98 (Zinc finger protein unc-98)
- W09G3.7 (Williams-Beuren syndrome chromosomal region 16 protein;uncharacterized protein)
- wdr-62 (Cep57 centrosome microtubule-binding domain-containing protein;Protein kinase domain-containing protein;WD Repeat protein;WD_REPEATS_REGION domain-containing protein)
- Y54E10A.10 (Ribosome production factor 2 homolog)
- ZC155.2 (Histone H2A/H2B/H3 domain-containing protein)
- ZC434.4 (Ribosomal RNA-processing protein 7 homolog)
- zen-4 (Kinesin-like protein)
- zwl-1 (Protein zwilch homolog)
- zyg-1 (putative serine/threonine-protein kinase zyg-1)

GO term: membraneless organelle assembly
The aggregation, arrangement and bonding together of a set of components to form a non-membrane-bounded organelle.
Identifier: GO:0140694
Synonyms: non-membrane-bounded organelle assembly; non-membrane-bounded organelle formation; non-membrane-enclosed organelle assembly; non-membrane-enclosed organelle formation
Parent terms: is a organelle assembly
Child terms with annotated genes: myofibril assembly (44); P-body assembly (5); cytoplasmic stress granule assembly (7); ribosome assembly (25); spindle assembly (31); kinetochore assembly (24); centriole assembly (10); lipid droplet formation (3); P granule assembly (10)
